# Vascular endothelial cells in Adrenal

Organism: Homo sapiens
Source: Enrichr library Descartes Cell Types and Tissue 2021
Set type: marker genes of a cell type
Resource: https://descartes.brotmanbaty.org/bbi/human-gene-expression-during-development/

Genes (136):
- ACKR5 (atypical chemokine receptor 5)
- ACSM2B (acyl-CoA synthetase medium chain family member 2B)
- ACVRL1 (activin A receptor like type 1)
- ADCY4 (adenylate cyclase 4)
- ADGRL4 (adhesion G protein-coupled receptor L4)
- ADRA2B (adrenoceptor alpha 2B)
- AFAP1L1 (actin filament associated protein 1 like 1)
- APLNR (apelin receptor)
- ARHGAP29 (Rho GTPase activating protein 29)
- ARHGEF15 (Rho guanine nucleotide exchange factor 15)
- BCL6B (BCL6B transcription repressor)
- BTNL8 (butyrophilin like 8)
- BTNL9 (butyrophilin like 9)
- CA4 (carbonic anhydrase 4)
- CALCRL (calcitonin receptor like receptor)
- CCDC60 (coiled-coil domain containing 60)
- CCL14 (C-C motif chemokine ligand 14)
- CCL15 (C-C motif chemokine ligand 15)
- CCL16 (C-C motif chemokine ligand 16)
- CCL23 (C-C motif chemokine ligand 23)
- CD300LG (CD300 molecule like family member g)
- CD34 (CD34 molecule)
- CDA (cytidine deaminase)
- CDH13 (cadherin 13)
- CDH5 (cadherin 5)
- CEACAM1 (CEA cell adhesion molecule 1)
- CHRM3 (cholinergic receptor muscarinic 3)
- CIMAP1D (CIMAP1 family member D)
- CLDN5 (claudin 5)
- CLEC14A (C-type lectin domain containing 14A)
- CMKLR2 (chemerin chemokine-like receptor 2)
- CNTNAP3B (contactin associated protein family member 3B)
- CP (ceruloplasmin)
- CRHBP (corticotropin releasing hormone binding protein)
- CX3CL1 (C-X3-C motif chemokine ligand 1)
- CYP26B1 (cytochrome P450 family 26 subfamily B member 1)
- DIPK2B (divergent protein kinase domain 2B)
- DLL4 (delta like canonical Notch ligand 4)
- DNASE1L3 (deoxyribonuclease 1L3)
- ECSCR (endothelial cell surface expressed chemotaxis and apoptosis regulator)
- EDN1 (endothelin 1)
- EEF1A1P31 (eukaryotic translation elongation factor 1 alpha 1 pseudogene 31)
- EEIG1 (estrogen-induced osteoclastogenesis regulator 1)
- EFCC1 (EF-hand and coiled-coil domain containing 1)
- EFNA1 (ephrin A1)
- EFNB2 (ephrin B2)
- EHD3 (EH domain containing 3)
- ELK3 (ETS transcription factor ELK3)
- ENG (endoglin)
- ESM1 (endothelial cell specific molecule 1)
- EXOC3L1 (exocyst complex component 3 like 1)
- F8 (coagulation factor VIII)
- FAM110D (family with sequence similarity 110 member D)
- FCGR2B (Fc gamma receptor IIb)
- FCN2 (ficolin 2)
- FCN3 (ficolin 3)
- FFAR2 (free fatty acid receptor 2)
- FGF23 (fibroblast growth factor 23)
- FLT4 (fms related receptor tyrosine kinase 4)
- FMO6P (flavin containing dimethylaniline monoxygenase 6, pseudogene)
- GALNT14 (polypeptide N-acetylgalactosaminyltransferase 14)
- GALNT15 (polypeptide N-acetylgalactosaminyltransferase 15)
- GPIHBP1 (glycosylphosphatidylinositol anchored high density lipoprotein binding protein 1)
- GPM6A (glycoprotein M6A)
- GPR4 (G protein-coupled receptor 4)
- GRAPL (GRB2 related adaptor protein like)
- HLX (H2.0 like homeobox)
- HRCT1 (histidine rich carboxyl terminus 1)
- HYAL2 (hyaluronidase 2)
- ID1 (inhibitor of DNA binding 1)
- IGFBP1 (insulin like growth factor binding protein 1)
- INHBB (inhibin subunit beta B)
- IRX3 (iroquois homeobox 3)
- IRX5 (iroquois homeobox 5)
- KANK3 (KN motif and ankyrin repeat domains 3)
- KDR (kinase insert domain receptor)
- LDB2 (LIM domain binding 2)
- LINC00305 (long independently transcribed non-coding RNA 305)
- LRRC70 (leucine rich repeat containing 70)
- MADCAM1 (mucosal vascular addressin cell adhesion molecule 1)
- MIR4454 (microRNA 4454)
- MMRN2 (multimerin 2)
- MYRIP (myosin VIIA and Rab interacting protein)
- NAT8 (N-acetyltransferase 8 (putative))
- NHERF2 (NHERF family PDZ scaffold protein 2)
- NOTCH4 (notch receptor 4)
- NPR1 (natriuretic peptide receptor 1)
- NR5A2 (nuclear receptor subfamily 5 group A member 2)
- NRN1 (neuritin 1)
- OIT3 (oncoprotein induced transcript 3)
- PCDH12 (protocadherin 12)
- PDE2A (phosphodiesterase 2A)
- PLIN4 (perilipin 4)
- PLPP3 (phospholipid phosphatase 3)
- PLVAP (plasmalemma vesicle associated protein)
- PODXL (podocalyxin like)
- PTPRB (protein tyrosine phosphatase receptor type B)
- RAET1E (retinoic acid early transcript 1E)
- RAET1G (retinoic acid early transcript 1G)
- RAMP2 (receptor activity modifying protein 2)
- RASIP1 (Ras interacting protein 1)
- RBP5 (retinol binding protein 5)
- RGS7BP (regulator of G protein signaling 7 binding protein)
- RIPPLY3 (ripply transcriptional repressor 3)
- RN7SL169P (RNA, 7SL, cytoplasmic 169, pseudogene)
- ROBO4 (roundabout guidance receptor 4)
- ROPN1L (rhophilin associated tail protein 1 like)
- SCGB3A1 (secretoglobin family 3A member 1)
- SEMA6B (semaphorin 6B)
- SHANK3 (SH3 and multiple ankyrin repeat domains 3)
- SHE (Src homology 2 domain containing E)
- SLC26A5 (solute carrier family 26 member 5)
- SLC5A4 (solute carrier family 5 member 4)
- SLCO2A1 (solute carrier organic anion transporter family member 2A1)
- SMIM9 (small integral membrane protein 9)
- SNCAIP (synuclein alpha interacting protein)
- SOX17 (SRY-box transcription factor 17)
- SOX18 (SRY-box transcription factor 18)
- SOX7 (SRY-box transcription factor 7)
- SPAAR (small regulatory polypeptide of amino acid response)
- ST6GALNAC3 (ST6 N-acetylgalactosaminide alpha-2,6-sialyltransferase 3)
- STAB2 (stabilin 2)
- STC2 (stanniocalcin 2)
- TACR1 (tachykinin receptor 1)
- TCIM (transcriptional and immune response regulator)
- TEK (TEK receptor tyrosine kinase)
- THSD1 (thrombospondin type 1 domain containing 1)
- TIE1 (tyrosine kinase with immunoglobulin like and EGF like domains 1)
- TM4SF18 (transmembrane 4 L six family member 18)
- TMEM233 (transmembrane protein 233)
- TMEM235 (transmembrane protein 235)
- TMEM255B (transmembrane protein 255B)
- TMEM88 (transmembrane protein 88)
- TRPM6 (transient receptor potential cation channel subfamily M member 6)
- USHBP1 (USH1 protein network component harmonin binding protein 1)
- VAMP5 (vesicle associated membrane protein 5)
